# Natural killer cell, Trachea

Organism: Mus musculus
Source: CellMarker 2.0
Tissue: Trachea
Condition: normal

Marker genes (1):
- Ascl1 (achaete-scute family bHLH transcription factor 1): experiment (PMID 33216742)

Cell Ontology: CL:0000623
Papers: SCRINSHOT enables spatial mapping of cell states in tissue sections with single-cell resolution. PLoS biology 2020 (PMID 33216742)
